GO term: response to interleukin-18
Species: Gallus gallus
Database: Gene Ontology annotations
Description: Any process that results in a change in state or activity of a cell or an organism (in terms of movement, secretion, enzyme production, gene expression, etc.) as a result of an interleukin-18 stimulus.
Identifier: GO:0070673
Synonyms: response to IL-18
Parent terms: is a response to cytokine
Child terms with annotated genes: cellular response to interleukin-18 (4)
Aspect: biological process
Evidence codes: IDA direct assay; IEA electronic annotation

Genes annotated directly (2):
- INFG (interferon gamma): involved in, IDA (occurs in CD4-positive helper T cell) PMID:12902481
- NFKBIZ (NFKB inhibitor zeta): involved in, IEA

Further genes annotated to more specific terms (4):
- IL18 (interleukin 18)
- IL18R1 (interleukin 18 receptor 1)
- IL18RAP (interleukin 18 receptor accessory protein)
- PIK3R1 (phosphoinositide-3-kinase regulatory subunit 1)
